TRAPPI protein complex
Sus scrofa, Gene Ontology annotations

A complex that tethers COPII vesicles at ER-Golgi intermediate compartment. Its role in this part of the vesicular transport may start at the ER exit sites. Binds to a component of the COPII coat. In yeast it includes the following subunits: Bet3 (as homodimer), Bet5, Trs20, Trs23, Trs31, Trs33 which are regarded as the core subunits of all TRAPP complexes in yeast.

Identifier: GO:1990070
Synonyms: TRAPP core complex
Parent terms: is a TRAPP complex; part of endoplasmic reticulum-Golgi intermediate compartment
Aspect: cellular component
Evidence codes: IBA biological aspect of ancestor

Genes annotated directly (1):
- TRAPPC5 (trafficking protein particle complex subunit 5): part of, IBA
